# abnormal T-helper 1 cell morphology

Organism: Mus musculus
Source: Mouse Genome Informatics, Mammalian Phenotype annotations of single-gene genotypes

any structural anomaly of the type of T-helper cell whose cytokine production favors cellular immune responses and delayed type hypersensitivity

Genes whose perturbation gives this phenotype (9):
- Ebi3 (Epstein-Barr virus induced gene 3): Ebi3<tm1Rsb>/Ebi3<tm1Rsb> PMID:15756639
- Il1rn (interleukin 1 receptor antagonist): Il1rn<tm1Sush>/Il1rn<tm1Sush> PMID:15749858
- Tbx21 (T-box 21): Tbx21<tm1Srnr>/Tbx21<tm1Srnr> PMID:16273099
- Mir155 (microRNA 155): Mir155<tm1.1Brd>/Mir155<tm1.1Brd> PMID:17463290
- Fbn1 (fibrillin 1): Fbn1<tm2.1Hcd>/Fbn1<+> PMID:24107997; Fbn1<tm3.1Hcd>/Fbn1<+> PMID:24107997
- Il6 (interleukin 6): Il6<tm1Poli>/Il6<tm1Poli> PMID:8666893
- Cd247 (CD247 antigen): Cd247<tm1Lov>/Cd247<tm1Lov> PMID:7688481
- Sh2d1a (SH2 domain containing 1A): Sh2d1a<tm1Pls>/Sh2d1a<tm1Pls> PMID:11404475
- Nfkbiz (nuclear factor of kappa light polypeptide gene enhancer in B cells inhibitor, zeta): Nfkbiz<tm1Aki>/Nfkbiz<tm1Aki> PMID:23453632

Further genes annotated to more specific terms (37):
- B2m (beta-2 microglobulin)
- Cd274 (CD274 antigen)
- Dusp14 (dual specificity phosphatase 14)
- Gadd45b (growth arrest and DNA-damage-inducible 45 beta)
- Gadd45g (growth arrest and DNA-damage-inducible 45 gamma)
- Gpr174 (G protein-coupled receptor 174)
- Ifngr2 (interferon gamma receptor 2)
- Il2 (interleukin 2)
- Il9r (interleukin 9 receptor)
- Irf4 (interferon regulatory factor 4)
- Itgb2 (integrin beta 2)
- Lgals9 (lectin, galactose binding, soluble 9)
- Map4k3 (mitogen-activated protein kinase kinase kinase kinase 3)
- Mapk8 (mitogen-activated protein kinase 8)
- Mapk9 (mitogen-activated protein kinase 9)
- Mbd2 (methyl-CpG binding domain protein 2)
- Mirc33
- Nkg7 (natural killer cell group 7 sequence)
- Nlrp3 (NLR family, pyrin domain containing 3)
- Nup210 (nucleoporin 210)
- Pcsk1 (proprotein convertase subtilisin/kexin type 1)
- Pdcd1 (programmed cell death 1)
- Prkcq (protein kinase C, theta)
- Ptger1 (prostaglandin E receptor 1 (subtype EP1))
- Reg3g (regenerating islet-derived 3 gamma)
- Rel (Rel proto-oncogene, NFKB subunit)
- Sema4a (sema domain, immunoglobulin domain (Ig), transmembrane domain (TM) and short cytoplasmic domain, (semaphorin) 4A)
- Sit1 (suppression inducing transmembrane adaptor 1)
- Slc1a5 (solute carrier family 1 (neutral amino acid transporter), member 5)
- Stat6 (signal transducer and activator of transcription 6)
- Tap1 (transporter 1, ATP-binding cassette, sub-family B (MDR/TAP))
- Tgfb1 (transforming growth factor, beta 1)
- Tnfsf12 (tumor necrosis factor (ligand) superfamily, member 12)
- Unc93b1 (unc-93 homolog B1, TLR signaling regulator)
- Vsig4 (V-set and immunoglobulin domain containing 4)
- Vtcn1 (V-set domain containing T cell activation inhibitor 1)
- Zranb1 (zinc finger, RAN-binding domain containing 1)

Identifier: MP:0002433
Synonyms: abnormal helper T cell type 1 morphology; abnormal helper T lymphocyte type 1; abnormal helper T-cell type 1; abnormal helper T-lymphocyte type 1; abnormal T helper 1 morphology; abnormal TH1 cell
Parent terms: is a abnormal CD4-positive helper T cell morphology
Child terms with annotated genes: abnormal T-helper 1 cell number (22); abnormal T-helper 1 cell differentiation (21)
